Organism: Homo sapiens
Source: Enrichr library GO Molecular Function 2026
Set type: genes annotated to a Gene Ontology molecular function
Resource: http://www.geneontology.org/

Genes (9):
AADAT, BCAT1, BCAT2, CISD1, GFPT1, GFPT2, GOT1, GOT1L1, GOT2

Gene set: Amino Acid Transaminase Activity (GO:0140385)
